Organism: Homo sapiens
Source: Harmonizome dataset DGIdb Drug Targets 2026
Set type: drug
Association: protein-drug associations by data aggregation and curation
Measurement: association by data aggregation

Genes (10):
PNLIP ABHD12 DAGLA LIPF DAGLB ABHD6 FASN SERPINE1 LPL CNR1

Gene set: ORLISTAT
Link: https://dgidb.org/results?searchType=drug&searchTerms=ORLISTAT
